Set: Oliguria
Species: Homo sapiens
Database: Harmonizome dataset CTD Gene-Disease Associations
Description: Low output of urine, clinically classified as an output below 300-500ml/day. (Human Phenotype Ontology, HP_0100520)
Link: http://ctdbase.org/detail.go?type=disease&acc=MESH:D009846
Set type: disease
Association: gene-disease associations by manual literature curation
Measurement: association by literature curation

Genes (224):
POMC, HBG2, UOX, AVPR2, IL1B, TNF, CASP3, REN, IL6, SERPINE1, FOS, HMOX1, BCL2, BAX, VEGFA, CCL2, CAT, NOS2, TGFB1, AGT, ICAM1, SOD2, SLC22A7, STAT3, ALB,
EDN1, IL10, MAPK3, ABCB1, HSPA8, JUN, MAPK8, CXCL8, PTGS2, SLC22A6, FAS, RELA, IL1A, TIMP1, IFNG, BCL2L1, MPO, MAPK1, CYP3A4, NFKB1, CXCL1, SELL, TP53, THBS1, ABCB11,
UGT1A1, UGT1A3, CYP2C9, EGR1, FASLG, F3, CASP9, SLC22A2, SLC22A1, SLC22A8, IL4, PTGS1, CCL3, ADAMTS1, CASP8, IL12B, NPPB, CX3CL1, INS, CDKN1A, COL3A1, EDNRB, GSTP1, GSK3B, PPARA,
LCN2, GADD45A, NOS3, NR3C1, EGF, RB1, PPARG, NFKBIA, SLC22A9, CYP1A2, CALCA, EPO, IL2, GDF15, PLAT, IRS1, TLR4, UGT1A9, DDIT3, VIM, CLU, NPPA, CXCL2, TGFB2, CDKN1B,
UGT1A10, C3, CXCL10, UGT1A8, CD44, AKT1, VCAM1, ABCC2, F2R, AQP2, S100A11, CTSL, NOS1, AVP, FN1, HIF1A, MAPK14, MYC, IGFBP5, S100A9, SLC22A11, BDNF, UGT1A7, SLC12A1, CCL5,
CASP6, NGF, PARP1, ACTR3, PTK2, RAC1, IL18, G6PD, SPP1, CAPN2, XDH, MMP2, HAVCR1, XIAP, NPY, HSPA5, CDH1, TNFSF10, HSPA1A, IL12A, COL1A1, POR, IGFBP1, UGT2B7, SLCO2A1,
BTG2, ACTB, GSTM1, CYCS, KLF4, BTG1, ACE, CTSD, APP, CYP1A1, CYP2D6, HPGD, CDK2, CSF2, CCND1, RHOB, PRLR, CYP2C8, CYP2E1, IGF1, ABCC1, KLF6, NFE2L2, TNFRSF1A, MAP2K1,
CTNNB1, CALR, MMP1, MMP9, EGFR, S100A8, PRKCB, TGIF1, TBX21, NT5E, CYP2C19, APOE, STAT1, KNG1, FGF2, CD74, CCNG1, HDC, TUBB, CCN1, ANXA1, PPP1R15A, SLC12A3, EIF4EBP1, TAC1,
LPL, HSPB1, SNCA, SGK1, NPR1, TYROBP, SAT1, IL6ST, ACTA2, E2F1, CDC42, HLA-F, CTSB, MAPT, ATF4, RUNX3, SERPINB9, ASL, CD4, ID2, UGT1A6, DDIT4, IGF1R, UNG
